microRNA set: methyl-CpNpG binding (GO:0010428)
Species: Homo sapiens
Database: miEAA, GO Annotations indirect mature

microRNAs (63):
- hsa-miR-106a-5p
- hsa-miR-106b-5p
- hsa-miR-122-5p
- hsa-miR-1226-3p
- hsa-miR-1236-5p
- hsa-miR-1252-5p
- hsa-miR-130a-3p
- hsa-miR-130b-3p
- hsa-miR-17-5p
- hsa-miR-181a-5p
- hsa-miR-181b-5p
- hsa-miR-181c-5p
- hsa-miR-181d-5p
- hsa-miR-186-5p
- hsa-miR-19a-3p
- hsa-miR-19b-3p
- hsa-miR-20a-5p
- hsa-miR-20b-5p
- hsa-miR-300
- hsa-miR-301a-3p
- hsa-miR-301b-3p
- hsa-miR-30d-5p
- hsa-miR-3155a
- hsa-miR-3155b
- hsa-miR-331-3p
- hsa-miR-3666
- hsa-miR-381-3p
- hsa-miR-3915
- hsa-miR-3926
- hsa-miR-3928-3p
- hsa-miR-4295
- hsa-miR-431-5p
- hsa-miR-4311
- hsa-miR-4433b-3p
- hsa-miR-4476
- hsa-miR-4524a-3p
- hsa-miR-454-3p
- hsa-miR-4711-3p
- hsa-miR-483-3p
- hsa-miR-484
- hsa-miR-518a-5p
- hsa-miR-519a-3p
- hsa-miR-519b-3p
- hsa-miR-519c-3p
- hsa-miR-519d-3p
- hsa-miR-526b-3p
- hsa-miR-527
- hsa-miR-548az-5p
- hsa-miR-548s
- hsa-miR-548t-5p
- hsa-miR-615-3p
- hsa-miR-652-3p
- hsa-miR-663b
- hsa-miR-671-5p
- hsa-miR-6828-5p
- hsa-miR-6847-5p
- hsa-miR-6876-5p
- hsa-miR-7108-5p
- hsa-miR-7160-5p
- hsa-miR-766-5p
- hsa-miR-7974
- hsa-miR-93-5p
- hsa-miR-99a-5p
